wing cilia bulbous
Caenorhabditis elegans, WormBase phenotype annotations

Animals exhibit wing cell sensory cilia that are truncated and swollen unlike that observed in control animals.

Identifier: WBPhenotype:0001255
Parent terms: is a wing cilia morphology variant

Genes whose perturbation gives this phenotype (1):
- che-3 (Cytoplasmic dynein 2 heavy chain 1): (allele) WBPaper00027116
